# MIS18A-AS1

Organism: Homo sapiens
Source: Enrichr library lncHUB lncRNA Co-Expression
Set type: genes whose expression correlates most with the named gene across public RNA-seq samples
Resource: https://amp.pharm.mssm.edu/lnchub/

Genes (100):
- TMEM42 (transmembrane protein 42)
- UPF3A (UPF3A regulator of nonsense mediated mRNA decay)
- INO80B-WBP1 (INO80B-WBP1 readthrough (NMD candidate))
- NPIPA5 (nuclear pore complex interacting protein family member A5)
- ATXN7L2 (ataxin 7 like 2)
- KAT8 (lysine acetyltransferase 8)
- ZBED11 (zinc finger BED-type containing 11)
- PRKRIP1 (PRKR interacting protein 1)
- SMIM11 (small integral membrane protein 11)
- BRD3OS (BRD3 opposite strand)
- ZSCAN1 (zinc finger and SCAN domain containing 1)
- ZNF839 (zinc finger protein 839)
- ZBED8 (zinc finger BED-type containing 8)
- ETFBKMT (electron transfer flavoprotein subunit beta lysine methyltransferase)
- NPIPA7 (nuclear pore complex interacting protein family member A7)
- DUSP28 (dual specificity phosphatase 28)
- PCED1A (PC-esterase domain containing 1A)
- SMIM11B
- YPEL1 (yippee like 1)
- SH2B1 (SH2B adaptor protein 1)
- SETD4 (SET domain containing 4)
- C11orf71 (chromosome 11 open reading frame 71)
- TMEM175 (transmembrane protein 175)
- ZNF667 (zinc finger protein 667)
- TCEA2 (transcription elongation factor A2)
- CUEDC2 (CUE domain containing 2)
- PEX39 (peroxisomal biogenesis factor 39)
- CELF6 (CUGBP Elav-like family member 6)
- MATCAP1 (microtubule associated tyrosine carboxypeptidase 1)
- HSD11B1L (hydroxysteroid 11-beta dehydrogenase 1 like)
- TIGD1 (tigger transposable element derived 1)
- ZNF559-ZNF177 (ZNF559-ZNF177 readthrough)
- COA5 (cytochrome c oxidase assembly factor 5)
- APBB3 (amyloid beta precursor protein binding family B member 3)
- EID2B (EP300 interacting inhibitor of differentiation 2B)
- CCDC106 (coiled-coil domain containing 106)
- NICN1 (nicolin 1, tubulin polyglutamylase complex subunit)
- WDR6 (WD repeat domain 6)
- PTOV1 (PTOV1 extended AT-hook containing adaptor protein)
- RPAIN (RPA interacting protein)
- C3orf62 (chromosome 3 open reading frame 62)
- ICA1L (islet cell autoantigen 1 like)
- CDKL3 (cyclin dependent kinase like 3)
- ZNF428 (zinc finger protein 428)
- ENDOV (endonuclease V)
- MORN4 (MORN repeat containing 4)
- DMAP1 (DNA methyltransferase 1 associated protein 1)
- RNASEH2C (ribonuclease H2 subunit C)
- ZSCAN18 (zinc finger and SCAN domain containing 18)
- CNBD2 (cyclic nucleotide binding domain containing 2)
- DCAKD (dephospho-CoA kinase domain containing)
- LUC7L (LUC7 like)
- IFT27 (intraflagellar transport 27)
- NPIPA9 (nuclear pore complex interacting protein family member A9)
- USP11 (ubiquitin specific peptidase 11)
- DALRD3 (DALR anticodon binding domain containing 3)
- FAM228B (family with sequence similarity 228 member B)
- ZNF596 (zinc finger protein 596)
- NPIPA3 (nuclear pore complex interacting protein family member A3)
- SRRM5 (serine/arginine repetitive matrix 5)
- PRR3 (proline rich 3)
- NAT14 (N-acetyltransferase 14 (putative))
- SLC2A11 (solute carrier family 2 member 11)
- ZNF177 (zinc finger protein 177)
- ING5 (inhibitor of growth family member 5)
- FKBP8 (FKBP prolyl isomerase 8)
- RING1 (ring finger protein 1)
- ANKS3 (ankyrin repeat and sterile alpha motif domain containing 3)
- MAP3K12 (mitogen-activated protein kinase kinase kinase 12)
- GET1 (guided entry of tail-anchored proteins factor 1)
- CRYZL1 (crystallin zeta like 1)
- AKAP8L (A-kinase anchoring protein 8 like)
- CIRBP (cold inducible RNA binding protein)
- SNRNP35 (small nuclear ribonucleoprotein U11/U12 subunit 35)
- WBP1 (WW domain binding protein 1)
- PJVK (pejvakin)
- ZNF625 (zinc finger protein 625)
- ENKD1 (enkurin domain containing 1)
- NPIPA2 (nuclear pore complex interacting protein family member A2)
- PPP1R3E (protein phosphatase 1 regulatory subunit 3E)
- ZNF76 (zinc finger protein 76)
- NEIL1 (nei like DNA glycosylase 1)
- PLA2G6 (phospholipase A2 group VI)
- TRAPPC12 (trafficking protein particle complex subunit 12)
- ZNF135 (zinc finger protein 135)
- ARIH2OS (ARIH2 opposite strand lncRNA)
- ABHD14A (abhydrolase domain containing 14A)
- YJU2B (YJU2 splicing factor homolog B)
- TTLL1 (TTL family tubulin polyglutamylase complex subunit L1)
- STKLD1 (serine/threonine kinase like domain containing 1)
- BRICD5 (BRICHOS domain containing 5)
- PRPF40B (pre-mRNA processing factor 40B)
- OBSL1 (obscurin like cytoskeletal adaptor 1)
- ZNF821 (zinc finger protein 821)
- FAM218A (family with sequence similarity 218 member A)
- NPIPA8 (nuclear pore complex interacting protein family member A8)
- CFAP410 (cilia and flagella associated protein 410)
- LRRC27 (leucine rich repeat containing 27)
- FUZ (fuzzy planar cell polarity protein)
- BEX4 (brain expressed X-linked 4)
